Gene set: src-homology-domains
Species: Homo sapiens
Database: Harmonizome dataset Phosphosite Textmining Biological Term Annotations
Set type: biological term
Association: protein-biological term associations by occurrence of biological term in abstracts of publications describing phosphosite on protein
Measurement: association by text-mining

Genes (230):
BAD PTPRA PLD2 PTTG1 GRB2 DLG4 FYN ITGB4 ZAP70 SH3PXD2A GAB2 PILRA CEACAM3 SH2B3 TP53 RAF1 HCLS1 CRK SPRY2 MAPK1 PLSCR1 PDGFRB NOX4 CD3E SRC
TEK CTNND2 SH2D2A CD79A KIT PAG1 CBL ADAM12 FCRL3 MEGF10 ARHGAP42 TGFB1I1 VCP CLEC1B MAP4K1 LAT KDR DCD HAVCR2 EGFR LASP1 MUC1 LAIR1 TP73 PLCG2
ARHGAP12 GPX1 ERBB2 VAV1 CTNND1 SOCS3 TGFBR2 LCK NPHS1 IL2RB NFKBIA SNCB PTPN6 EPHA4 LILRB2 DDR1 LGALS3 PTPRE MAP2K4 RB1 EPHB3 ITK MAPK3 PXN DPYSL2
EVL STAT3 STAT2 GSK3B DBNL SIRPA CD28 MYL9 SYK SGK1 NCF1 MAP2 CASS4 HCN2 CLIC5 PDPK1 PLCG1 CRKL SLAMF1 VAV3 HNRNPK IGF1R PDGFRA IRS1 DNM1
PRKCB FCGR2B DAPP1 PRKCE RACK1 TOP1 TJP1 RET CTTN EZR SHC3 TNK2 BTK ADRB2 GHR PTK2 PRKCA PTK2B AGTR1 CD247 AFAP1 CAT PIK3R1 INSR NTRK2
RAPGEF1 FRS2 BCR GSK3A CD84 SLC25A5 LPP SHC1 GAB1 LCP2 YES1 IL1R1 MPIG6B FGFR3 APP TIAM1 SH2B2 DAG1 SYN1 PDCD6IP FOXO3 TEC SORBS3 TNS3 NTRK1
HCK MET MAPK8 SYNJ2 CSF2RB SH3BP2 JUN IL6ST MAPT EPHA5 GAREM1 GRIN2A KIRREL1 BAIAP2 CAV2 PTK6 INPP5D MBP ASAP1 RIN1 EPOR PRLR MYLK ADAM15 IL4R
CSF1R ERBB3 ABL2 TRIO ABI1 SYP AKT1 TOM1L1 SPTAN1 STAT5A PSTPIP1 PTTG2 FER FGFR1 JAK2 CD5 BCAR1 ITGB3 ALK CASP8 SKAP1 SSTR2 PAK1 DOK2 PTPN11
EPHB2 LEPR IFNAR1 ABL1 STAT1 RPS6 SASH3 ICAM1 SRCIN1 WASL G3BP1 KIDINS220 EFNB2 PRKAA1 DAB1 LY9 PTPN18 FOXO1 SIT1 DOK1 BMX FLT1 CSF3R EPHA8 PRKCD
MAP2K1 PECAM1 HCN4 CBLC EPHA3
